Set: PMC9730246-Table 2.xlsx-Hub genes-DEX Val Down
Species: Homo sapiens
Database: Enrichr library Rummagene signatures
Study: PMC9730246
Set type: gene sets mined from supplementary tables of open-access papers
Resource: https://rummagene.com/

Labelled down (31):
ASF1B, BARD1, CCNB1, CDC20, CDCA3, CENPA, CHAF1B, E2F7, E2F8, ESPL1, HELLS, KIF11, KIF4A, KIF4B, KNTC1, MCM10, MCM2, MCM4, NCAPG, ORC1, POLA1, RAD51AP1, RFC5, SKA1, SPC24,
TIPIN, TK1, TOP2A, TRIP13, TTK, UBE2C
